# Kit signaling pathway

Organism: Bos taurus
Source: Gene Ontology annotations
Aspect: biological process
Evidence codes: IBA biological aspect of ancestor; IEA electronic annotation; ISS sequence or structural similarity

The series of molecular signals initiated by the binding of stem cell factor to the tyrosine kinase receptor KIT on the surface of a target cell, and ending with regulation of a downstream cellular process, e.g. transcription. Stem cell factor (KIT ligand) binding to the receptor Kit mediates receptor dimerization, activation of its intrinsic tyrosine kinase activity and autophosphorylation. The activated receptor then phosphorylates various substrates, thereby activating distinct signaling cascades within the cell that trigger a change in state or activity of the cell.

Genes annotated directly (2):
- FER (FER tyrosine kinase): involved in, IEA
- KIT (KIT proto-oncogene, receptor tyrosine kinase): involved in, IEA; ISS; IBA

Identifier: GO:0038109
Synonyms: Kit signalling pathway; SCF signaling pathway; stem cell factor receptor signaling pathway; stem cell factor signaling pathway
Parent terms: is a cell surface receptor protein tyrosine kinase signaling pathway; is a cytokine-mediated signaling pathway; part of cellular response to stem cell factor stimulus
